Gene set: abnormal enteric nervous system morphology
Species: Mus musculus (genes given as human orthologs)
Database: Harmonizome dataset MPO Gene-Phenotype Associations
Description: any structural anomaly of the part of the autonomic nervous system that innervates the gastrointestinal tract, the pancreas, and the gallbladder and can autonomously sense the tension and the chemical environment in the gut and regulate blood vessel tone, motility, secretions, and fluid transport (Mammalian Phenotype Ontology, MP_0001044)
Link: http://www.informatics.jax.org/searches/Phat.cgi?id=MP:0001044
Set type: phenotype
Association: gene-phenotype associations from phenotyping studies of knockout mice
Measurement: association by various assays depending on phenotype

Genes (25):
ARTN ASCL1 ECE1 EDN3 EDNRB ERBB3 GDNF GFRA1 HLX IHH KIF26A KIT NRTN PDS5A PDS5B PHOX2B PSAP RET SALL4 SEMA3A SHH SOX10 SPRY2 TLX2 ZIC2
